Organism: Homo sapiens
Source: miEAA, NPInter precursor

microRNAs (2):
hsa-mir-196a-2, hsa-mir-98

microRNA set: MTATP8P1
